Organism: Homo sapiens
Source: Enrichr library Rare Diseases AutoRIF ARCHS4 Predictions
Set type: genes associated with a disease
Resource: https://amp.pharm.mssm.edu/geneshot/

Genes (200):
FEZ1, ADD2, TUB, FAM131B, APBA1, LSAMP, KIF3A, GABBR1, SYP, FRRS1L, ATP9A, SHC3, ENO2, RBFOX2, APBB1, CAMSAP2, BRSK2, WDFY3, GRIN2B, CTNND2, SULT4A1, UNC13A, CDK5R1, HPCAL4, YWHAG,
C14orf132, PRRT2, NRXN2, KCNC1, NRXN1, RAB6B, GNAO1, SCN3B, HECTD4, KIF1A, NCAM1, DLG2, ABI2, PCLO, MAPT, CBX5, TTC3, NMNAT2, HECW1, CLASP1, RUFY3, ROBO1, RTN4, SV2A, B3GAT1,
SLC12A5, CHL1, FNBP1L, ARHGAP21, CACNG7, RAB3C, PREPL, MYT1L, SCD5, TNKS, ZBTB18, SPTAN1, JPH4, KIF1B, KIF3C, AGAP1, AKAP6, DOCK3, RTN1, NACAD, EPB41L1, MAP2, CADM2, APBA2, CSRNP3,
CLCN4, BRSK1, ENC1, PPP2R2B, PNMA8A, SLC22A17, NBEA, TMOD2, KIF5A, PIANP, DPYSL2, MAPK8IP1, ADCY1, NFASC, CRMP1, SRCIN1, ATP1A3, DNM1, MAP1A, ANK2, CTNNA2, PSD3, BSN, CAMKV, ST8SIA2,
MPPED1, SCN2A, CLASP2, CLVS2, MAPK8IP2, NREP, PNMA2, MAST1, ADGRL3, NSG2, PDZD4, CLIP3, PJA2, ABAT, SLC8A2, ELAVL3, DNM3, MTURN, POU3F3, AKT3, GALNT17, FUT9, KIF21A, TTLL7, DCLK1,
ARHGEF9, KCNQ3, NAPB, PTPRS, DPYSL5, GRIA1, INPP5F, CELF3, AMER2, ADGRB2, RP3-403A15.5, NRCAM, SCAMP5, USP22, INA, STX1B, NYAP1, ATCAY, MAP1B, FXYD6, SLC1A2, KLC1, TUBB2B, TMEM59L, SCRN1,
APC, CEP170, NDRG4, CHD7, TRIM2, KCNQ2, GDI1, KIDINS220, GRIA2, MAPK10, RIMS3, DPYSL3, RAB3A, PPFIA2, DYNC1H1, ADAM22, SYT11, KALRN, ARNT2, ADGRB3, DNAJC6, PGAP1, PAFAH1B1, TAFA5, DLG4,
SPAG9, XPR1, APLP1, SNAP91, SNAP25, TUBB2A, STXBP1, DLGAP1, TAGLN3, TMEM151B, KIF5C, SEPTIN3, STOX2, FAM168A, CADM3, PHACTR3, MTCL2, PTPN5, SGIP1, OLFM1, SYT1, TUBA1A, CORO2B, PTPRD, KCNA2

Gene set: Micrencephaly corpus callosum agenesis
